L-seryl-tRNA(Sec) kinase activity
Gallus gallus, Gene Ontology annotations

Catalysis of the reaction: ATP + L-seryl-tRNA(Sec) = ADP + O-phospho-L-seryl-tRNA(Sec).

Identifier: GO:0043915
Synonyms: O-phosphoseryl-tRNA(Sec) kinase activity
Parent terms: is a kinase activity; is a phosphotransferase activity, alcohol group as acceptor; is a catalytic activity, acting on a tRNA
Aspect: molecular function
Evidence codes: IEA electronic annotation

Genes annotated directly (1):
- PSTK (phosphoseryl-tRNA kinase): enables, IEA
